ZNF133 (zinc finger protein 133)
Homo sapiens, ChEA3 tissue library, retina

Content: genes co-expressed with the factor in samples of this tissue

Co-expressed genes (300):
RRP7BP GDPD2 ZNF337 BLCAP ZNF211 HDAC6 GPR173 PLCG1 ZNF558 CDK5RAP3 TRO ZNF266 LUC7L DNMT3B PJA1 ERVK3-1 NINL SPIN3 ZNF559 MSL1 ZNF528 NNAT MUM1 RPAIN OGT
CDK3 EIF3L SRSF6 NCOA5 CHKB STX16-NPEPL1 MKS1 DLG3 YPEL1 RTL5 MTCL2 NXF4 ZCCHC12 ARK2C DDX17 NXF2B PATZ1 SUGP2 MAGED4B SNRNP70 RBM39 NCAN TEX14BP ZMAT1 DGCR8
ZNF627 LUC7L3 HMGB3 ZNF606 LPAR2 TMEM185A ZNF711 EWSR1 TMEM121B DPY19L3 PARP6 SEPTIN3 CARD8 USP43 IPO5P1 LOC102724594 DRP2 RP5-981L23.2 ING4 CASC3 PABPN1 SRSF5 SHD CDH20 CYP2D6
UBTF PI4KAP2 PAXBP1 SMARCE1 RBMX CACNG4 RBM5 DNAAF9 ZNF417 RBM4B SEZ6L LSM14B TMEM35A CTPS2 ZNF343 MTMR4 ZNF551 CELF5 NOVA2 L3MBTL1 RPS11 MAU2 ATAT1 RALGAPA2 SS18L1
ZCCHC18 MAGED4 ABCD4 RAB11FIP1P1 PCDH19 CES5AP1 SLC7A3 SBK1 PREX1 GGT7 KIZ TMEM198B NUDT11 ZNF550 ZNF776 CBFA2T2 RTL6 PBX2 RGL4 WASH5P TMSB15A ZSWIM3 MAGEE2 RP4-669P10.19 FUS
RRAGB OFD1 PIP4K2B ZNF304 ZNF112 ACIN1 MBTD1 HNRNPA1 NCBP3 MYO15B CENPVL1 RP11-141O19.1 TMSB15B INTS6L DDX39B MARCKSL1 MEX3A ZNF397 OLIG2 IFT27 POU2F2 NALF2 KLF13 TTLL9 ZNF227
TCP11X2 MAGEA8 CBLN2 ZNF182 MKRN1 SETD4 LYSMD4 LGI4 IST1 ASXL3 AMER1 AP000347.4 PCED1A PHC1 LAS1L MCM3AP FXYD7 H1-0 ZIC3 MATCAP1 GTF2IP1 NPIPA1 AC006115.6 VANGL2 ZACN
FXYD6 ZNF154 ZNF521 ZNF135 TTI1 LMBR1L DRICH1 ZNF671 ZNF334 RAE1 NXF1 ZNF45 GDPD3 RIBC2 KIAA0753 ARMCX4 ADNP ARHGAP33 TRIM67 CPSF7 DCAF7 PAN2 RPL10 GAPDHP37 RIMKLB
ZNF586 H2BW2 ZIK1 ZNF532 NONO CPNE4 CTC-360J11.4 METTL17 TGIF2 CFDP1 METTL3 ZDHHC11B CPXM1 HTATSF1 CBY1 RP11-513O17.1 ZNF224 ZNF841 ADAMTS18 PLP1 DACH2 NES SHISA7 NPIPP1 CEP95
RBM6 TTC3 RBM17 CERS5 NSG2 KCTD15 CENPV TRA2A CGN RND2 BNIP3P9 SAFB ZNF232 OSGEP FBN3 RP11-258C19.4 ZNF146 ANKZF1 NYNRIN ZNF134 CLK1 INTS3 HSBP1 CTB-167G5.7 TUBA1A
HNRNPA2B1 ZDHHC8BP PCYT1B NEXMIF DTX4 RPS3A MTERF2 ZNF821 TTC28 TARDBP ZNF738 IP6K2 RBL2 PI4KAP1 POGZ NAPSA HMGN2P15 HNRNPUL2 FAM238A JMJD7-PLA2G4B ILF3 POLR3F TEKT1 RPL22 EPX
TM2D3 DNALI1 FAM156A PAFAH1B1 WSB1 GSTA4 KCNE5 CD24 ZNF763 ZNF350 ARGLU1 SETD6 CLK2 TP53BP1 CCDC188 CTD-3018O17.5 GDAP1L1 FAM238B ZNF160 SULT1A3 VSTM2B GOLGA2P7 PKNOX1 H3P6 KLHL14
